GO term: mesonephric duct morphogenesis
Species: Mus musculus
Database: Gene Ontology annotations
Description: The process in which the anatomical structures of the mesonephric duct are generated and organized. A mesonephric duct is a tube drains the mesonephros.
Identifier: GO:0072180
Parent terms: is a mesonephric tubule morphogenesis; is a nephric duct morphogenesis; part of mesonephric duct development
Child terms with annotated genes: mesonephric duct formation (5)
Aspect: biological process
Evidence codes: IMP mutant phenotype

Genes annotated directly (2):
- Gpc3 (glypican 3): acts upstream of or within, IMP PMID:11180950
- Osr1 (odd-skipped related transcription factor 1): involved in, IMP PMID:16790474

Further genes annotated to more specific terms (5):
Mir217, Wnt9b, Hnf1b, Mir216a, Mir216b
